photoreceptor cell outer segment organization
Mus musculus, Gene Ontology annotations

A process that is carried out at the cellular level and results in the assembly, arrangement of constituent parts, or disassembly of the outer segment of a photoreceptor cell, a sensory cell that reacts to the presence of light. The outer segment of the photoreceptor cell contains the light-absorbing materials.

Identifier: GO:0035845
Synonyms: photoreceptor cell outer segment organisation; photoreceptor outer segment organization
Parent terms: is a cellular component organization; part of photoreceptor cell development
Aspect: biological process
Evidence codes: IBA biological aspect of ancestor; IDA direct assay; IEA electronic annotation; IGI genetic interaction; IMP mutant phenotype; ISO sequence orthology

Genes annotated directly (17):
- Cdhr1 (cadherin-related family member 1): involved in, IEA; ISO
- Bbs4 (Bardet-Biedl syndrome 4): acts upstream of or within, IMP (occurs in retinal rod cell; occurs in retina) PMID:23178122
- Ift20 (intraflagellar transport 20): acts upstream of or within, IMP (occurs in retinal cone cell) PMID:21307337
- Mfsd2a (MFSD2 lysolipid transporter A, lysophospholipid): acts upstream of or within, IMP (part of photoreceptor cell morphogenesis; occurs in camera-type eye) PMID:27008858
- Tmem67 (transmembrane protein 67): involved in, ISO
- Ahi1 (Abelson helper integration site 1): acts upstream of or within, IMP (occurs in photoreceptor cell) PMID:20592197 | involved in, IGI with Nphp1 PMID:20081859
- Nphp4 (nephronophthisis 4 (juvenile) homolog (human)): acts upstream of or within, IMP (occurs in retina) PMID:21078623
- Pcare (photoreceptor cilium actin regulator): acts upstream of or within, IMP PMID:25616964 | involved in, IBA
- Nphp1 (nephronophthisis 1 (juvenile) homolog (human)): involved in, IGI with UniProtKB:Q8K3E5 PMID:20081859
- Crb1 (crumbs family member 1, photoreceptor morphogenesis associated): acts upstream of or within, IMP (part of visual perception; part of photoreceptor cell development) PMID:12915475
- Rp1l1 (retinitis pigmentosa 1 homolog like 1): involved in, IBA
- Rp1 (retinitis pigmentosa 1 (human)): involved in, IDA PMID:14507858; IBA
- Rom1 (rod outer segment membrane protein 1): acts upstream of or within, IGI with Prph2 PMID:28053051; IMP PMID:28053051 | involved in, IEA
- Prph2 (peripherin 2): acts upstream of or within, IGI with Rom1 PMID:28053051; IMP (occurs in retina outer nuclear layer) PMID:28053051 | involved in, IEA
- Prcd (photoreceptor disc component): acts upstream of or within, IMP PMID:31628458
- Cngb1 (cyclic nucleotide gated channel beta 1): acts upstream of or within, IMP (occurs in retinal rod cell; occurs in retina) PMID:23178122
- Ift140 (intraflagellar transport 140): acts upstream of or within, IMP (occurs in retinal cone cell) PMID:24619649
